oxidative stress resistance: decreased (linoleic acid)
Saccharomyces cerevisiae S288C, Saccharomyces Genome Database phenotype annotations

Parent terms: is a oxidative stress resistance: decreased

Genes whose perturbation gives this phenotype (1):
- CAT5 (putative monooxygenase CAT5): activation, classical genetics, decreased viability in the phosphodeficient mutant relative to wt treated with linoleic acid PMID:28357388; reduction of function, classical genetics, decreased viability in the phosphomimetic mutant relative to wt treated with linoleic acid PMID:28357388
